# protein localization to kinetochore (GO:0034501)

Organism: Caenorhabditis elegans
Source: WormEnrichr library GO Biological Process 2018
Set type: genes annotated to a Gene Ontology biological process

Genes (11):
- knl-3 (Kinetochore NuLl)
- npp-5 (Nuclear pore complex protein 5)
- knl-1 (Outer kinetochore KNL1 complex subunit knl-1)
- rod-1 (Kinetochore-associated protein rod-1)
- zwl-1 (Protein zwilch homolog)
- spdl-1 (Spindly-like protein spdl-1)
- npp-10 (Nuclear pore complex protein Nup98)
- npp-6 (NUP160 middle TPR domain-containing protein)
- ndc-80 (Kinetochore protein ndc-80)
- bub-1 (Mitotic checkpoint serine/threonine-protein kinase bub-1)
- npp-2 (Nuclear pore complex protein Nup85)
